# ulobetasol propionate

Organism: Homo sapiens
Source: Probes & Drugs

Targets (6):
- ADRA1A (adrenoceptor alpha 1A): cellular pActivity 4.88
- CHRM1 (cholinergic receptor muscarinic 1): cellular pActivity 4.83
- AR (androgen receptor): biochemical pActivity 7.41
- ADORA3 (adenosine A3 receptor): biochemical pActivity 4.71
- PGR (progesterone receptor): biochemical pActivity 8.52
- NR3C1 (nuclear receptor subfamily 3 group C member 1): agonist; drug target
